Phenotype: Decreased activity of mitochondrial complex II
Species: Homo sapiens
Database: Human Phenotype Ontology gene annotations
Description: A reduction in the activity of the mitochondrial respiratory chain complex II, which is part of the electron transport chain in mitochondria.
Identifier: HP:0008314
Parent terms: is a Decreased activity of mitochondrial respiratory chain

Genes with this phenotype in their diseases (18):
- BOLA3 (bolA family member 3): Multiple mitochondrial dysfunctions syndrome type 2 (ORPHA:401874, frequent); multiple mitochondrial dysfunctions syndrome 2 (OMIM:614299, 1/1)
- CHCHD10 (coiled-coil-helix-coiled-coil-helix domain containing 10): autosomal dominant mitochondrial myopathy with exercise intolerance (OMIM:616209, 2/2)
- COQ4 (coenzyme Q4): neonatal encephalomyopathy-cardiomyopathy-respiratory distress syndrome (OMIM:616276, 1/3)
- FBXL4 (F-box and leucine rich repeat protein 4): mitochondrial DNA depletion syndrome 13 (OMIM:615471, 12/35)
- FDX2 (ferredoxin 2): mitochondrial myopathy, episodic, with optic atrophy and reversible leukoencephalopathy (OMIM:251900, 1/1)
- FDXR (ferredoxin reductase): multiple mitochondrial dysfunctions syndrome 9B (OMIM:620887, 2/4)
- IARS2 (isoleucyl-tRNA synthetase 2, mitochondrial): Leigh syndrome (ORPHA:506, very rare)
- IBA57 (iron-sulfur cluster assembly factor IBA57): Autosomal recessive spastic paraplegia type 74 (ORPHA:468661, frequent); Multiple mitochondrial dysfunctions syndrome type 3 (ORPHA:363424, frequent); multiple mitochondrial dysfunctions syndrome 3 (OMIM:615330, 2/2)
- ISCA2 (iron-sulfur cluster assembly 2): Multiple mitochondrial dysfunctions syndrome type 4 (ORPHA:457406, occasional)
- ISCU (iron-sulfur cluster assembly enzyme): hereditary myopathy with lactic acidosis due to ISCU deficiency (OMIM:255125, 1/1)
- MECR (mitochondrial trans-2-enoyl-CoA reductase): MEPAN syndrome (ORPHA:508093, occasional)
- MIEF2 (mitochondrial elongation factor 2): combined oxidative phosphorylation deficiency 49 (OMIM:619024, 1/1)
- NFS1 (NFS1 cysteine desulfurase): combined oxidative phosphorylation deficiency 52 (OMIM:619386)
- NFU1 (NFU1 iron-sulfur cluster scaffold): multiple mitochondrial dysfunctions syndrome 1 (OMIM:605711, 1/1)
- SDHA (succinate dehydrogenase complex flavoprotein subunit A): dilated cardiomyopathy 1GG (OMIM:613642, 3/3); mitochondrial complex II deficiency, nuclear type 1 (OMIM:252011, 3/3)
- SDHB (succinate dehydrogenase complex iron sulfur subunit B): mitochondrial complex 2 deficiency, nuclear type 4 (OMIM:619224, 1/1)
- SDHD (succinate dehydrogenase complex subunit D): Mitochondrial Complex II Deficiency Nuclear Type 3 (OMIM:619167, 2/2)
- SLC39A8 (solute carrier family 39 member 8): SLC39A8-CDG (ORPHA:468699, occasional)

Genes in whose patients this phenotype was looked for and not seen (2):
- TRMT10C (tRNA methyltransferase 10C, mitochondrial RNase P subunit): combined oxidative phosphorylation defect type 30 (OMIM:616974, 0/2)
- UQCC2 (ubiquinol-cytochrome c reductase complex assembly factor 2): mitochondrial complex III deficiency nuclear type 7 (OMIM:615824, 0/1)
